Organism: Mus musculus
Source: Mouse Genome Informatics, Mammalian Phenotype annotations of single-gene genotypes

Genes whose perturbation gives this phenotype (24):
- Cryaa (crystallin, alpha A): Cryaa<L1N>/Cryaa<L1N> PMID:16799046; Cryaa<tm1.1Ady>/Cryaa<tm1.1Ady> PMID:19619312; Cryaa<tm1Ady>/Cryaa<+> PMID:19619312
- Cryba1 (crystallin, beta A1): Cryba1<tm1a(EUCOMM)Hmgu>/Cryba1<tm1a(EUCOMM)Hmgu> PMID:26863613
- Crybb2 (crystallin, beta B2): Crybb2<Phil>/Crybb2<Phil> PMID:7363969
- Cryga (crystallin, gamma A): Cryga<1Neu>/Cryga<+> PMID:6510713; Cryga<Tol>/Cryga<Tol> PMID:15037589; Cryga<Tol>/Cryga<+> PMID:15037589
- Crygb (crystallin, gamma B): Crygb<Nop>/Crygb<Nop> PMID:6479248; Crygb<Nop>/Crygb<+> PMID:6479248; Crygb<S11R>/Crygb<+> PMID:18172107; 1 more
- Crygc (crystallin, gamma C): Crygc<M1Sbao>/Crygc<M1Sbao> PMID:20686773; Crygc<M1Sbao>/Crygc<+> PMID:20686773; Crygc<Lop20>/Crygc<+>; 3 more
- Crygd (crystallin, gamma D): Crygd<Aey4>/Crygd<Aey4> PMID:12226711; Crygd<Aey4>/Crygd<+> PMID:12226711
- Cryge (crystallin, gamma E): Cryge<nz>/Cryge<nz> PMID:7035547; Cryge<No3>/Cryge<+> PMID:17223009; Cryge<nz>/Cryge<+> PMID:7035547
- Dmd (dystrophin, muscular dystrophy): Dmd<mdx>/Dmd<mdx> PMID:2250175; Dmd<mdx>/Y PMID:2250175
- Enc: Enc/Enc<+> PMID:3209064
- Ercc2 (excision repair cross-complementing rodent repair deficiency, complementation group 2): Ercc2<Mhdarco15>/Ercc2<Mhdarco15> PMID:25951169
- Ggt1 (gamma-glutamyltransferase 1): Ggt1<tm1Zuk>/Ggt1<tm1Zuk> PMID:11095909
- Gja3 (gap junction protein, alpha 3): Gja3<tm1.1Vmb>/Gja3<tm1.1Vmb> PMID:25103261; Gja3<tm1.1Vmb>/Gja3<+> PMID:25103261
- Gja8 (gap junction protein, alpha 8): Gja8<No2>/Gja8<No2>; Gja8<No2>/Gja8<+>; Gja8<Lop10>/Gja8<+> PMID:1399425; 3 more
- Hip1 (huntingtin interacting protein 1): Hip1<tm3Tsr>/Hip1<tm3Tsr> PMID:14998932
- Lim2 (lens intrinsic membrane protein 2): Lim2<Aca47>/Lim2<Aca47> PMID:21617753
- Maf (MAF bZIP transcription factor): Maf<ENU424>/Maf<ENU424> PMID:17374726; Maf<ENU424>/Maf<+> PMID:17374726
- Nrcam (neuronal cell adhesion molecule): Nrcam<tm1Fgr>/Nrcam<tm1Fgr> PMID:11449000
- Nuca: Nuca/Nuca<+> PMID:3209064
- Rab18 (RAB18, member RAS oncogene family): Rab18<Gt(EUCE0233a03)Hmgu>/Rab18<Gt(EUCE0233a03)Hmgu> PMID:24764192
- Selenof (selenoprotein F): Selenof<tm1Vgla>/Selenof<tm1Vgla> PMID:21768092
- Six5 (sine oculis-related homeobox 5): Six5<tm1Rdd>/Six5<tm1Rdd> PMID:10802668; Six5<tm1Rdd>/Six5<+> PMID:10802668
- Srebf2 (sterol regulatory element binding factor 2): Srebf2<lop13>/Srebf2<lop13> PMID:21858719
- Tbc1d20 (TBC1 domain family, member 20): Tbc1d20<em1Djsi>/Tbc1d20<em1Djsi> PMID:25476608

Phenotype: nuclear cataract
a lens opacity located in the dense, central part of the lens
Identifier: MP:0010254
Synonyms: hard cataracts; nuclear cataracts; nuclear opacity
Parent terms: is a cataract
